Drug targets in DrugBank (Homo sapiens), drug, status and target genes

GW-3965 (experimental): NR1H3, NR1H2
N-(TERT-BUTYL)-3,5-DIMETHYL-N'-[(5-METHYL-2,3-DIHYDRO-1,4-BENZODIOXIN-6-YL)CARBONYL]BENZOHYDRAZIDE (experimental): NR1H3, RXRB
Rhein (experimental): NR1H3, HSP90AA1, ALOX5, NR1H2
TO-901317 (experimental): NR1H3, NR1I2, RXRB, NCOA1, NCOA2, NR1H2
(8alpha,10alpha,13alpha,17beta)-17-[(4-hydroxyphenyl)carbonyl]androsta-3,5-diene-3-carboxylic acid (experimental): NR1H4, NCOA1
Apomine (status not stated): NR1H4
Arachidonic Acid (experimental): NR1H4, RXRA, PPARA, PTGS1
Chenodeoxycholic acid (approved): NR1H4, GPBAR1, AKR1C2, NR1I2
Cilofexor (status not stated): NR1H4
Farnesol (experimental): NR1H4, MAOB
Fexaramine (experimental): NR1H4
Myrrh (approved): NR1H4, NR1I2, PPARA
Nidufexor (status not stated): NR1H4
Obeticholic acid (approved): NR1H4
PX-102 (status not stated): NR1H4
TERN-101 (status not stated): NR1H4
Taurocholic acid (approved, experimental): NR1H4, GPBAR1, SLC10A2, CEL, FABP6
Tropifexor (status not stated): NR1H4
Turofexorate isopropyl (status not stated): NR1H4
Ursodeoxycholic acid (approved): NR1H4, AKR1C2, BLVRA, SLC23A2
Vonafexor (status not stated): NR1H4
Clonazepam (approved, illicit): NR1I2, GABRA1
Clotrimazole (approved): NR1I2, HCAR2, KCNN4, CXCR2
Cyclophosphamide (approved): NR1I2
Docetaxel (approved): NR1I2, TUBB1, BCL2
Dovitinib (status not stated): NR1I2
Econazole (approved): NR1I2
Erlotinib (approved): NR1I2, EGFR
Estradiol (approved): NR1I2, GPER1, MT-ATP6, BECN1, CHRNA4, ESR1, ESR2
Ethinylestradiol (approved): NR1I2, ESR1
Ethotoin (approved): NR1I2, SCN5A
Fenofibrate (approved): NR1I2, PPARA, MMP25
Fenofibric acid (approved): NR1I2, PPARG, PPARA, PPARD, FABP1, MMP25
Flutamide (approved): NR1I2, AHR, AR
Hyperforin (nutraceutical): NR1I2, PTGS1, ALOX5
Ifosfamide (approved): NR1I2
Mephenytoin (approved, withdrawn): NR1I2, SCN5A
Nifedipine (approved): NR1I2, KCND3, CALM1, CACNA1G, CACNB2, CACNA1D, CACNA1C, CACNA1S
Oxiconazole (approved): NR1I2
Paclitaxel (approved): NR1I2, TUBB1, BCL2
